Gene list: CDC23
Species: Homo sapiens
Database: Harmonizome dataset Pathway Commons Protein-Protein Interactions
Description: cell division cycle 23. The protein encoded by this gene shares strong similarity with Saccharomyces cerevisiae Cdc23, a protein essential for cell cycle progression through the G2/M transition. This protein is a component of anaphase-promoting complex (APC), which is composed of eight protein subunits and highly conserved in eukaryotic cells. APC catalyzes the formation of cyclin B-ubiquitin conjugate that is responsible for the ubiquitin-mediated proteolysis of B-type cyclins. This protein and 3 other members of the APC complex contain the TPR (tetratricopeptide repeat), a protein domain important for protein-protein interaction. [provided by RefSeq, Jul 2008] (NCBI Entrez Gene Database, 8697)
Link: http://www.ncbi.nlm.nih.gov/gene/8697
Set type: interacting protein
Association: protein-protein associations from low-throughput or high-throughput protein-protein interaction data
Measurement: association by data aggregation

Genes (1426):
HOMER1, MAP2K7, RAB25, TRRAP, ASAH1, KIF21A, RHOF, RPL11, CCT2, PSMA5, YBX3, MAGEE2, PARVB, RAB5A, EPHB2, ARHGAP1, PCTP, TUFM, ERBIN, DPF2, WDR5, ACTR3, GEMIN6, SOX2, MAPK8,
BABAM1, RAP1GDS1, ANXA9, HSPA8, CDK2, ERLIN2, SMAD2, SGK3, EIF3G, PSMB7, SF3B3, SNX17, HIP1R, NRG1, HMMR, CDC42BPB, RPLP0, POLR3D, LENG9, KIF24, HSPA5, CDK17, SSBP1, EXOC4, SRP72,
TMOD3, MORF4L1, DDX6, SMARCA2, SNX6, SETX, TCP1, ATRX, PELP1, AURKA, CKAP5, PSME3, RRAS2, APBB1IP, GNA14, EPB41L2, VPS45, KANSL1, GNB4, LEMD3, TUBGCP4, FLII, ATP6V1C2, GTF2F2, AHCTF1,
MACF1, RPS6KA5, LRRC40, NACC1, RPL36, TJP1, SEC24C, COL1A1, FASN, SART1, PGAM5, CLPB, ANXA8, USE1, SNRPE, MTOR, VAT1, HAUS7, WAPL, REPS1, TOX4, GOLGA7, COPG2, WASH2P, SRSF2,
NEFM, ARL8B, SPTBN2, NUP107, RPS4X, RPL38, HDAC1, YLPM1, SEC23B, ARCN1, CHD8, EXOC1, MED26, BCLAF1, NFKB2, POLR2E, PTPN1, RNPC3, SNAP29, TMED1, ARHGEF1, SHD, CTTN, MVB12A, ARHGAP18,
MYBBP1A, NOP58, USP24, PLIN3, DNM2, EBNA1BP2, UPF2, RBBP7, HOXC9, DDX23, HNRNPM, POLR2D, EIF2B4, EIF2S1, MED4, RPS18, EPS8L2, IRF9, ELMO3, ANAPC5, PSMC2, LDLRAP1, NOC4L, VPS18, CALR,
SNX3, SPECC1, ILF3, TM9SF1, TBL1XR1, ARL5A, PSMD14, STOML2, PSAP, RTCB, NOTCH1, SIGMAR1, MED14, HNRNPA2B1, CTPS1, HSPA9, RHOT1, RPL31, YY1, AHSG, HTATSF1, DNAJA1, NDC80, GFAP, UBN1,
TRIP13, CLASP1, SNRPB2, TRIM21, GNB1, CSE1L, HDAC6, GBA1, PLEKHF2, SRRM1, CCT8, HGS, HAX1, ATP6V1H, GATAD2B, SPTBN1, CSNK1D, RAD21, ZNF638, HOOK1, CHP1, MYH9, ACTR2, OSBP, SRP19,
HAUS3, VPS37B, DDX21, CDC42, PSMD4, SH3GL2, DDX52, GOSR1, VPS52, PTBP1, VAPB, LRBA, UBE2D1, HNRNPA1L2, RAP1A, ACAP2, SNRNP70, HNRNPA3, RNPS1, CCNB1, RPS25, TRIM33, STX3, SRSF11, SNX5,
SMCHD1, MISP, RBM15, DYNC1LI2, ANAPC10, BRD7, STAB1, SYNJ2BP, HELLS, PPP1R12A, HOXC8, MDC1, TUBA4A, RBM17, PHF8, CLTA, CDC27, ANXA8L1, RAB21, ERBB3, MSX1, PTPN9, AHNAK, TNK1, NFIC,
TAOK1, DIAPH1, ATP6V1D, PICK1, NACA, BID, PGK1, ARHGEF26, HNRNPAB, YEATS4, TRIM29, ERGIC1, DTNBP1, ARL6IP1, CDC5L, MPP2, DDX19B, CDC16, CAB39, MED25, GCN1, NUDT5, SMARCAD1, SKP2, ARFIP1,
GTSE1, NELFCD, GIPC1, MED15, DGKQ, CASK, DDB1, WLS, ANKFY1, RAB2A, EXOSC10, SNX1, SNAPC4, BIN1, TIMM44, CAMSAP3, BLOC1S2, THOC1, MED20, RIOK1, LSM14A, EHD4, ARFRP1, HNF4A, PICALM,
STARD7, STX5, ZBTB7C, CCNO, EHD1, TARDBP, ABR, HDLBP, PDLIM7, SF3A2, VPS36, GALC, PSMA2, GRTP1, CHD9, SVIL, VAC14, PSME1, ERCC6L, BCAP31, RBM10, UBR5, U2AF2, STK39, RPL12,
NUP93, SIN3A, CDT1, RABL2A, STX4, SEPTIN11, CCT4, INTS8, SUPT16H, RANBP1, SNX12, TBC1D15, RHOT2, ZBTB9, KPNA1, VASP, BRD8, GNA11, STAG1, TRMT1L, RACGAP1, CARD10, SFI1, NF1, SNX2,
CPSF3, NAAA, SMARCD1, XPO1, SEL1L, MED8, TRIP11, CCT6A, DDX39A, RPL7A, POLR2I, WRNIP1, INSR, DCTN2, TRIP12, LIN7C, CDK12, HTT, DDX5, TLN2, PSMD9, CPS1, BLM, INTS13, SMARCC2,
HSPA12A, RAB5B, EEFSEC, BAIAP2, AP1S1, RAB9A, RNF130, SREK1, SNUPN, EXOC5, NAT10, FERMT1, TTN, HSPA6, ARF6, HMGB1, PLEKHA1, SF3B4, COPA, GULP1, PSMC4, HSP90AA1, PSMC5, ASH2L, CDK3,
PRPF40A, CTBP1, HLTF, PKP3, ZWILCH, STK38, KIF27, NIBAN2, ATG3, METTL13, API5, SHOC2, TAF1, NBN, DYNC1H1, PPP2R1B, NEDD1, PHGDH, RHOG, ILF2, RNF17, CDIPT, LIMS1, RPL24, MLH1,
THAP1, EXOC6, MYH10, CDKN2AIP, KIF2C, FEN1, GDI2, MAGED2, GAPVD1, PSMD1, MTREX, CCNA2, SEPTIN10, SSUH2, PCF11, PABPN1, DNALI1, RPL13, AP2B1, FOLR1, PRCC, GTF3C2, TTI1, HNRNPR, SF3B1,
TNPO1, PPP2R1A, PDZD8, SERPINB5, IER3IP1, WIZ, SPC24, RPS27, TJP2, PKMYT1, POLR2A, DSP, MYO15B, DIDO1, SCAF8, NUDT21, PKN2, RBM14, MED31, ATP6V1A, RAB13, NAPG, RPL4, ESPL1, STAT6,
SELENBP1, BACH1, COA5, UBC, PSME2, ARHGAP17, IPO5, POLR1C, CUL2, SNX7, ELP1, PCNT, TBC1D17, RAB1B, DDX50, TCOF1, MBD3, CPSF7, RIC8A, POLR2C, MYOF, DDX19A, PDCD7, SYMPK, STAG2,
EGFR, CSK, RUVBL2, CLP1, PUM2, SCAMP1, RPS6KA3, ARF5, GTF3C5, DHX8, PPL, SCYL2, ANAPC15, LANCL1, USP10, RAB43, RPS6KB2, DOCK5, UBE2S, H1-3, DTYMK, SENP3, TSC22D4, EIF3B, MED28,
DNM1L, DDX39B, NEXN, SMARCC1, SCAMP4, VPS26A, PLRG1, MAPK13, ROCK1, TNPO2, UNC45A, TUBA1C, RPL35A, RAB8B, CPSF4, MATR3, PTBP3, PCBP2, PTBP2, ARL15, RNF2, RBBP5, BUB1, COPG1, RPS19,
PAXIP1, SSRP1, CDK1, RAN, YIPF1, ECSIT, EIF5B, PCBP1, RFC4, RANBP2, DYNC1LI1, ANXA6, EIF2S3, BUB3, KIF5B, HSP90B1, MAP2K3, ATP6V1B2, PSMB9, RBM4, G3BP2, SMN2, PCYOX1, RBBP4, PSMB6,
XPO6, WDR48, SND1, TIAL1, POLR2F, PSMA1, ARL1, LRWD1, PDS5B, RAVER1, HNRNPA1, SKA3, ABI1, MAP2K4, CAD, DUSP3, SF3A3, HSPD1, TFCP2, SCRIB, RPL30, PSMD5, SFPQ, TANC2, RPS19BP1,
NOP56, UBL4A, ZNF326, OPTN, MAPKAPK2, PSMA7, RALA, FGD3, RNF32-DT, STAT1, ANXA7, EPB41L3, MRE11, TNFAIP8, ARHGEF2, GMNN, SNTB2, SUV39H1, GTPBP4, PHLDA2, MED10, NUDC, TUBG1, USO1, KNL1,
EIF2D, SYNCRIP, RALY, CHEK1, LUC7L3, EIF3I, FAF1, NUP50, RHOA, RPS7, USP9X, ARL2, RBM45, AQR, WDFY1, MDN1, COG3, UBE2C, TAF15, PAK4, FUS, MED7, ENAH, NAPA, GAPDH,
DDX46, ANAPC1, CWC15, LMNA, STEAP3, SH3GLB1, PPM1B, NEU1, EXOSC6, PSMD3, DHX9, SMC4, VPS25, INTS1, ITPK1, DOCK2, PLK1, DOCK8, STAM, STX7, CPNE3, VRK1, AGK, GMPS, FBL,
SCFD2, BAG2, VPS51, SRSF4, SH2D3A, BUB1B, GTF3C3, BSG, MED12, PLS3, BTAF1, ARFGEF2, ASF1A, BNIP1, TGFBRAP1, PFKM, VPS33A, TF, HDAC2, CSNK2A2, TRUB1, U2SURP, ZWINT, LUC7L2, HIRA,
CLN5, TSG101, PRPF3, THRAP3, LDHB, DRG1, COG5, DNAJA2, GTF2I, RAB1A, PBRM1, ZC3HC1, GOLPH3, SNX4, RPL3, CDK8, SNX9, NOL8, HOOK2, SEPTIN8, RSL1D1, PRP4K, NUCLEOLIN, COPB2, COX5B,
DDX31, RB1, ETV6, MYL12A, MED19, PTK2, FGD4, CDC42BPG, KIF20A, ATR, PMF1, SH3GLB2, RAD54B, KLF16, DYNLL2, XRN2, RIF1, RBM7, SH3BP1, NOLC1, CHD4, COPS5, SMAD4, SUMO1, DIAPH3,
STAT5A, RFC2, ANAPC13, MED12L, HAUS1, HEY1, PHLDA3, EFTUD2, DNAJC9, HSPA1L, EPB41L5, INTS12, ILK, ATP6V1E1, RPS6KA4, TTC19, KMT2D, DYNC1I2, TUBA1A, VIM, PACSIN2, TRIM28, STXBP2, YKT6, HBS1L,
PSMB8, BET1, RIN1, CDH1, PITPNA, NUP155, RSU1, CAPZA2, HIC2, GOLT1B, COPZ1, CDKN1C, SNAPIN, PSMA3, CAND1, SMC3, MAP1S, MOB1B, SF3B2, NPM1, PPIL1, GADD45GIP1, RPRD1A, KDM1A, SPC25,
RAD50, NCAPD2, STX17, STK24, ANLN, RAB35, CPSF6, URGCP, DMAP1, MSH6, PDCD6IP, C1orf52, CKS2, NUP153, SPTAN1, UCHL5, SEPTIN7, MED24, ARAP1, MED27, RAC3, TAF9, IDE, RPS10, EIF4A3,
CFL1, AP2A1, PSMD6, FSBP, CDC73, XRCC6, RPL19, SPRR2B, RAB18, PARVA, TYMP, POLE, LENG1, TBC1D10B, SLC30A9, PSMB1, TERF2, UNC93B1, SDF4, NEK2, SRP68, DES, ARF4, FLYWCH1, PPM1D,
MARCKS, CDC20, PRPF6, RHEB, ORC2, KNTC1, PTP4A1, CCNC, CCNT1, ERGIC2, ZFPL1, TUBB1, HOMER3, PSMA6, MAZ, FYTTD1, PSMC1, MSANTD4, FIP1L1, POLR2H, HNRNPH1, NSL1, AP2A2, CCNB2, PUF60,
MED9, AFG2B, NELFB, EMILIN1, VAPA, TRIM27, DEPDC7, RAD18, HNRNPK, RAB3GAP2, TUBGCP3, TAGLN2, USP48, POLR3E, SF3A1, PPP2R2A, TAP2, CEP55, PSMD7, CHMP6, MED22, ARID1A, TBC1D9B, HNRNPA0, AP3M1,
TLN1, CMSS1, INTS6, VPS39, BCAS2, OXSR1, E2F1, PSMC6, EXOC3, ZMAT5, CDK9, RPL23A, IST1, GTPBP1, TRAP1, HSPB1, DOCK1, LRRC47, EPPK1, AAR2, CDKN1B, TRAPPC5, GNB2, RPS6KA1, HOXA9,
NF2, PITPNM1, HUWE1, LAS1L, MON2, PSMD13, SNW1, ARAF, PARP4, APC2, VPS29, MED13L, SMC1A, RAB7A, AURKB, TP53, U2AF1, CPLX1, POLR2G, ELAVL1, MAPK3, CNOT10, KIF11, SF3B5, COPS3,
PRKDC, CAPZA1, VPS33B, TOPBP1, YIF1A, EXPH5, UPF1, PRMT1, AP2M1, ERCC1, HLA-B, AFG2A, EZR, CHERP, SNF8, MED13, SPEN, CTNND1, TUBA3E, SNRNP40, LMO7, SRRM2, CHD3, XPO7, IPO7,
CCDC59, BRIX1, BLOC1S4, TUBB3, FANCI, GPRC5A, COPE, PRKAB1, NEK6, TPR, CORO1C, ANXA2, XPO5, DDX1, ADNP, GOLIM4, SNX8, GM2A, MED11, RABAC1, RBMX, WASHC4, ZCCHC10, PSMA4, SNRNP35,
KIFBP, PNN, SMC2, SEC16A, BCL7C, KHDRBS1, ARFGEF1, SNX14, XPO4, PSMD2, CDC26, DAZAP1, LAMP1, LSG1, EIF4A1, BRD2, CNOT1, ARAP3, SRSF7, INTS3, CDKN1A, SNRPA1, PPIG, C1orf35, PSTPIP2,
ALYREF, IQGAP1, CTSA, MAPK1, EIF3H, SMARCA5, SEC61A1, SEC22B, TP53BP1, FUBP1, PTPN6, MLKL, PWP1, DDX47, TPX2, ORC3, NCOR1, PSMA8, MAPK14, WDR18, GNAS, KLC4, MED18, TRAPPC3, GOSR2,
CUL1, NCSTN, PLEK2, CLCN7, SEC23A, HIKESHI, MAP7, BZW1, WEE1, HCFC1, NR2C2, MED16, UBE2M, ZNF281, MKI67, RPAP2, SCAMP3, GTF3C1, NSUN2, GSDME, MARK2, DHX15, SH3KBP1, MED30, RPS13,
CCT3, KLC1, RBM39, PABPC1, EIF3E, ZNF768, TSC1, SKP1, SQSTM1, ATM, NR2F2, CDC42SE2, TNFAIP2, PAK1, NIPBL, SACM1L, ELF2, PIK3R1, PRPF8, STX18, PRKAG1, LYN, SNX27, ARHGAP8, ATP6V0C,
VPS16, TTK, NCOR2, LSM2, DDX42, SNRPA, EHMT1, FNBP1L, MED6, ANAPC7, CA2, PTTG1, FHOD1, GTF3C4, WDR33, MED23, RALB, PUM1, GNB3, POLD1, FIS1, KPNA2, FBXO5, NSF, ELL2,
IPO9, PDCD4, XPNPEP3, EXOC8, AP3S1, TUBB, NKIRAS2, PALM2AKAP2, MZT2B, SEC31A, MOSPD2, PSMB5, HECW2, EEF1A1, EIF2S2, NEK9, CUX1, RPL8, GOLPH3L, RAP2B, SERPINE1, RINT1, BAZ1A, SCAMP2, TIA1,
CPSF1, SEC61B, TELO2, YWHAE, RAB23, UBTF, RFX5, TAP1, PARP1, KLC2, SNRPD3, SNX15, CLASP2, ANAPC16, GEMIN4, CNOT12, RANGAP1, PRC1, ANXA4, RPL22, SMARCE1, GBF1, PURA, PKM, LRRC1,
RBPMS, SEC31B, PPFIA1, TBC1D1, STAT5B, TUBGCP2, HOXB9, SEC24B, PSMF1, ANXA11, MORF4L2, RCN1, ROCK2, CPSF2, OSBPL11, RUVBL1, SEH1L, POGZ, BRD4, KIF4A, NCAPH, NUF2, ARHGEF10L, MSH2, CDK5,
TBC1D4, PELO, CISD2, RFC5, CIB1, BLOC1S1, MAP7D2, RPS11, NR2F6, CHD7, AP1B1, HSP90AB1, TAOK3, CHAF1A, POLR2J, PDS5A, XPOT, UBE2Q1, CKS1B, ACSF2, SFT2D2, ABL1, BZW2, GOPC, DDX17,
ESS2, NSUN5, TXN, PSMD12, GNAQ, PFKP, TOR1AIP1, KPNB1, CAPG, JAK1, ZW10, SRP54, CNOT3, RER1, MED21, RBFOX2, SHC1, PPIA, MCM2, PSMB3, PSMC3, GSTP1, ADRM1, MED1, PIK3R4,
TXLNA, EXOC2, HNRNPD, RAC1, DDX41, VPS35, EIF3L, GATAD2A, COPB1, TMED10, ACTB, ACIN1, PSMD8, VAMP3, RMND1, DYNLRB1, AP3D1, EWSR1, PLA2G4A, MED17, RING1, USP39, PRPF19, SEC61G, PLEC,
IK, ACTL6A, POLR2B, UBA5, WASHC5, KTI12, SRSF6, SPRR2E, SRSF1, COPS6, ANAPC4, DSN1, NRAS, MYL6, AFF4, MTA3, RXRB, SCARB2, CCT5, ECT2, RPS3, GNAI2, HNRNPC, POLR2L, RPS28,
VTA1, MIS12, CTNNA1, PPT1, RPS14, MYO6, GPS2, SNRPD1, APPL2, FZR1, RCBTB1, PDCD6, SUPV3L1, COG4, PSMB10, RFC3, HNRNPU, ACTR1A, EIF4G2, CALM1, IPO4, ETF1, TAF12, CDK11A, PTK2B,
MED29, RCOR1, ANAPC11, STXBP3, PSME4, SRSF5, OSBPL8, SCYL1, SMARCB1, STX12, MAP2K2, EIF4A2, YTHDC2, CDK19, DDX20, PRKAR2A, ARGLU1, GOLGB1, PRPF31, CELF2, SACK1D, FIG4, MELK, ABCF1, DOP1B,
NONO, TUBB4B, RRAS, HIP1, KNSTRN, LAMTOR3, MTA2, PSMB2, SRI, RUFY1, RAE1, SPRR2A, PSMD11, RAB10, PSMB4, CSTF3, SHROOM3, ANAPC2, AKAP8, TAF5L, TMPO, WDFY3, RAB8A, SNRNP200, EXOC7,
WDR41, ABCF3, SYK, PRKAA1, ERAL1, NUMA1, DNAJC13, THOC2, MAD1L1, CCT7, TRAPPC4, SUGT1, DYNLL1, DDX3X, FANCD2, TWF1, MAD2L1, MVP, SEPTIN9, LAMP2, GNL3L, OLA1, TNRC6C, CDC25C, RBX1,
UMPS, NUP37, CLINT1, GSPT1, UBE2N, SEPTIN2, PSMD10, CHD1L, RFX1, DCTN1, STAT3, SRSF3, VPS11, EDC4, VPS28, AP3B1, PPP1CA, PSEN1, HNRNPF, GSK3B, OSBPL3, SNAP23, NAGLU, SNX13, RAB20,
NCAPG
